Organism: Mus musculus
Source: DIANA-TarBase v9 (part 1 of 2)

Targets supported by HITS-CLIP (6254):
0610030E20Rik, 1110002E22Rik, 1110059E24Rik, 1110059G10Rik, 1600012H06Rik, 1700010I14Rik, 1700025G04Rik, 1700066M21Rik, 1700123O20Rik, 1810030O07Rik, 2310022A10Rik, 2310022B05Rik, 2310033P09Rik, 2410004B18Rik, 2510002D24Rik, 2510009E07Rik, 2510039O18Rik, 2610008E11Rik, 2610021A01Rik, 2700049A03Rik, 4833420G17Rik, 4833439L19Rik, 4921524J17Rik, 4930453N24Rik, 4930503L19Rik,
4930523C07Rik, 4933427D14Rik, 5031439G07Rik, 6030458C11Rik, 6430571L13Rik, 9530068E07Rik, 9930012K11Rik, A130010J15Rik, A430005L14Rik, A930004D18Rik, Aaas, Aacs, Aagab, Aak1, Aamp, Aars1, Aatf, Abca1, Abca2, Abca3, Abcb7, Abcc1, Abcc4, Abcc5, Abcd1,
Abce1, Abcf1, Abcf2, Abcg1, Abcg2, Abcg3, Abhd10, Abhd13, Abhd16a, Abhd17c, Abhd18, Abhd2, Abhd3, Abhd4, Abhd8, Abi1, Abi2, Abitram, Abl1, Abl2, Ablim1, Ablim3, Abracl, Abraxas1, Abraxas2,
Acaa1a, Acaca, Acad8, Acadl, Acadm, Acadsb, Acadvl, Acap2, Acap3, Acat2, Acbd3, Acbd5, Acbd7, Acer2, Acer3, Acin1, Acly, Aco2, Acot7, Acot9, Acox1, Acox3, Acsl3, Acsl4, Acsl6,
Actb, Actl6a, Actn1, Actn2, Actn3, Actn4, Actr10, Actr1a, Actr1b, Actr2, Actr3, Actr6, Actr8, Acvr1, Acvr1b, Acvr2a, Adam10, Adam17, Adam19, Adam1a, Adam9, Adamts1, Adamts16, Adamts2, Adamts4,
Adamts5, Adamts6, Adamts7, Adamtsl3, Adap1, Adar, Adarb1, Adck1, Adck5, Adcy7, Add1, Adgra2, Adgra3, Adgrg1, Adgrg6, Adgrl1, Adgrl2, Adgrl3, Adipor1, Adipor2, Adk, Adm, Adnp, Adnp2, Adora2a,
Adora2b, Adprh, Adprm, Adsl, Adss2, Aebp1, Aebp2, Afap1, Afap1l2, Afdn, Aff1, Aff3, Aff4, Afg2a, Afg3l1, Afg3l2, Aftph, Agap1, Agap2, Agbl5, Agfg1, Agfg2, Aggf1, Agl, Ago1,
Ago2, Ago3, Ago4, Agpat4, Agpat5, Agps, Ahctf1, Ahcyl1, Ahcyl2, Ahdc1, Ahnak, Ahnak2, Ahr, Ahsa2, AI837181, AI987944, Aida, Aif1l, Aifm1, Aig1, Aim2, Aip, Ajuba, Ak2, Ak3,
Ak4, Akap1, Akap10, Akap11, Akap13, Akap17b, Akap6, Akap7, Akap9, Akirin1, Akna, Akr1c18, Akt1, Akt2, Akt3, Aktip, Alad, Alcam, Aldh1l2, Aldh2, Aldh3a2, Aldoa, Alg10, Alg11, Alg13,
Alg2, Alg5, Alg8, Alg9, Alkbh1, Alkbh5, Alkbh8, Alox5, Alpk3, Als2, Alyref, Ambra1, Amd1, Amer1, Amfr, Amigo2, Ammecr1, Ammecr1l, Amn1, Amot, Amotl1, Ampd3, Amz2, Anapc1, Anapc10,
Anapc11, Anapc2, Anapc4, Anapc7, Angel2, Angpt1, Angptl2, Ank, Ank2, Ankfy1, Ankhd1, Ankib1, Ankmy2, Ankra2, Ankrd10, Ankrd11, Ankrd12, Ankrd13a, Ankrd13c, Ankrd17, Ankrd23, Ankrd27, Ankrd28, Ankrd33b, Ankrd40,
Ankrd44, Ankrd46, Ankrd49, Ankrd50, Ankrd52, Ankrd9, Anks1, Anln, Ano10, Ano6, Anp32a, Anp32b, Antxr2, Anxa1, Anxa3, Anxa4, Anxa5, Anxa6, Anxa7, Anxa8, Aopep, Ap1ar, Ap1b1, Ap1g1, Ap1m1,
Ap1s1, Ap1s2, Ap1s3, Ap2a2, Ap2b1, Ap3b1, Ap3d1, Ap3m1, Ap3s2, Ap4b1, Ap4e1, Ap5b1, Ap5m1, Ap5s1, Ap5z1, Apaf1, Apbb1ip, Apbb2, Apbb3, Apc, Apex1, Api5, Aplp2, Apobec3, Apool,
App, Appbp2, Appl1, Appl2, Aprt, Aptx, Aqr, Ar, Araf, Arap1, Arap2, Arb2a, Arcn1, Arel1, Arf1, Arf2, Arf3, Arf4, Arf6, Arfgap3, Arfgef1, Arfgef2, Arglu1, Arhgap1, Arhgap10,
Arhgap11a, Arhgap12, Arhgap17, Arhgap18, Arhgap19, Arhgap21, Arhgap24, Arhgap25, Arhgap26, Arhgap28, Arhgap29, Arhgap35, Arhgap45, Arhgap5, Arhgap9, Arhgdia, Arhgef1, Arhgef10, Arhgef10l, Arhgef11, Arhgef12, Arhgef18, Arhgef2, Arhgef3, Arhgef6,
Arhgef7, Arid1a, Arid1b, Arid2, Arid3a, Arid4a, Arid4b, Arid5b, Arih1, Ark2c, Ark2n, Arl14ep, Arl15, Arl2bp, Arl4a, Arl4c, Arl5a, Arl5b, Arl6ip1, Arl6ip5, Arl6ip6, Arl8b, Armc1, Armc8, Armcx1,
Armcx2, Armh3, Arnt, Arpc2, Arpc4, Arpp19, Arpp21, Arrb1, Arrdc2, Arrdc3, Arv1, Asah1, Asah2, Asap1, Asap2, Asb3, Asb5, Asb8, Ascc2, Ascc3, Asf1a, Asf1b, Ash1l, Asns, Asph,
Aspm, Aspscr1, Aste1, Asxl1, Asxl2, Atad1, Atad2, Atad2b, Atad3a, Atad5, Ate1, Atf1, Atf2, Atf4, Atf6, Atf6b, Atf7, Atf7ip, Atg12, Atg13, Atg14, Atg16l1, Atg2a, Atg2b, Atg3,
Atg4b, Atg4c, Atg5, Atg7, Atg9a, Atic, Atl2, Atl3, Atmin, Atosa, Atosb, Atp10a, Atp11a, Atp11b, Atp13a3, Atp1a1, Atp1a2, Atp1b1, Atp1b3, Atp2a2, Atp2a3, Atp2b1, Atp2b4, Atp2c1, Atp5f1a,
Atp5f1b, Atp5f1c, Atp5f1d, Atp5f1e, Atp5pb, Atp5po, Atp6ap1, Atp6ap2, Atp6v0a1, Atp6v0a2, Atp6v0e, Atp6v1a, Atp6v1b2, Atp6v1c1, Atp6v1d, Atp7a, Atp8b2, Atp8b4, Atp9b, Atr, Atraid, Atrip, Atrn, Atrnl1, Atrx,
Atxn1, Atxn10, Atxn1l, Atxn2, Atxn2l, Atxn3, Atxn7, Atxn7l1, Atxn7l3, Atxn7l3b, AU040320, Auh, Aunip, Aup1, Aurkb, Auts2, Avl9, AW209491, Axl, Azi2, Azin1, B230219D22Rik, B2m, B3galnt2, B3gnt2,
B4galnt1, B4galt1, B4galt3, B4galt5, B4galt6, B9d2, Babam1, Babam2, Bacc1, Bace1, Bach1, Bach2, Bag1, Bag4, Bag6, Bahcc1, Bahd1, Baiap2l1, Bambi, Banf1, Bard1, Basp1, Batf3, Bax, Baz1a,
Baz1b, Baz2a, Baz2b, Bbc3, Bbip1, Bbs12, Bbx, BC004004, BC005537, BC005561, Bcap31, Bcar1, Bcat1, Bcat2, Bckdk, Bcl10, Bcl11a, Bcl11b, Bcl2, Bcl2a1b, Bcl2l1, Bcl2l11, Bcl2l13, Bcl2l2, Bcl3,
Bcl6, Bcl7a, Bcl9, Bcl9l, Bclaf1, Bclaf3, Bcor, Bcr, Bdp1, Becn1, Bend5, Bet1, Bet1l, Bfar, Bgn, Bhlhb9, Bhlhe40, Bhlhe41, Bicc1, Bicd2, Bicra, Bicral, Birc2, Birc3, Birc6,
Blcap, Blm, Blmh, Blnk, Bloc1s5, Bloc1s6, Bltp1, Bltp2, Bltp3b, Bmal1, Bmf, Bmp2k, Bmp4, Bmper, Bmpr1a, Bmpr2, Bms1, Bnc2, Bnip2, Bnip3l, Bod1, Bod1l, Bola3, Bop1, Bpnt2,
Bptf, Braf, Brap, Brca1, Brcc3, Brd1, Brd10, Brd2, Brd3, Brd4, Brd8, Brd9, Brdt, Brf1, Bri3bp, Brinp3, Brix1, Brk1, Brms1l, Brpf3, Brwd1, Brwd3, Bscl2, Bsg, Btaf1,
Btbd10, Btbd7, Btbd8, Btg1, Btg2, Btla, Bub1, Bub1b, Bzw1, C1galt1, C1galt1c1, C1qbp, C1qtnf3, C2cd5, C87436, C9orf72, Ca12, Ca13, Ca3, Ca5b, Cab39, Cab39l, Cabin1, Cables2, Cacfd1,
Cacna1d, Cacna1s, Cacna2d1, Cacng1, Cacul1, Cad, Calcoco1, Calcrl, Cald1, Calm1, Calm2, Calr, Calu, Camk1d, Camk2d, Camk2n1, Camk4, Caml, Camsap1, Camsap2, Camta2, Cand1, Cand2, Canx, Cap1,
Cap2, Capn15, Capn2, Capn7, Capns1, Caprin1, Capza2, Carm1, Cars1, Casc3, Casd1, Cask, Casp1, Casp2, Casp3, Casp6, Casp8, Casp8ap2, Casq1, Cast, Castor2, Casz1, Cat, Cav1, Cav2,
Cavin1, Cavin3, Cbfa2t2, Cbfb, Cbl, Cblb, Cbll1, Cbr4, Cbx2, Cbx4, Cbx5, Cbx6, Cbx7, Cbx8, Cc2d1b, Ccar1, Ccar2, Ccdc117, Ccdc126, Ccdc127, Ccdc141, Ccdc167, Ccdc174, Ccdc18, Ccdc186,
Ccdc25, Ccdc34, Ccdc47, Ccdc50, Ccdc6, Ccdc71, Ccdc71l, Ccdc80, Ccdc88a, Ccdc88c, Ccdc93, Ccdc97, Ccl3, Ccl4, Ccl7, Ccm2, Ccn2, Ccn4, Ccna2, Ccnb2, Ccnc, Ccnd1, Ccnd2, Ccnd3, Ccne1,
Ccne2, Ccng1, Ccng2, Ccnh, Ccni, Ccnj, Ccnk, Ccnl1, Ccnl2, Ccnt1, Ccnt2, Ccny, Ccp110, Ccpg1, Ccr4, Ccr5, Ccr7, Ccsap, Ccser2, Cct2, Cct3, Cct4, Cct5, Cct6b, Cct7,
Cct8, Cd151, Cd164, Cd180, Cd2, Cd200, Cd226, Cd247, Cd274, Cd28, Cd2ap, Cd2bp2, Cd34, Cd37, Cd38, Cd3e, Cd3g, Cd4, Cd44, Cd47, Cd53, Cd6, Cd63, Cd69, Cd79b,
Cd80, Cd81, Cd82, Cd83, Cd9, Cdadc1, Cdc123, Cdc14a, Cdc14b, Cdc16, Cdc23, Cdc25a, Cdc25b, Cdc27, Cdc34, Cdc37, Cdc37l1, Cdc40, Cdc42, Cdc42bpa, Cdc42ep4, Cdc42se1, Cdc50a, Cdc7, Cdc73,
Cdca2, Cdca4, Cdca7l, Cdca8, Cdh2, Cdh8, Cdin1, Cdk1, Cdk12, Cdk13, Cdk14, Cdk16, Cdk17, Cdk19, Cdk2, Cdk2ap2, Cdk4, Cdk5r1, Cdk5rap3, Cdk6, Cdk8, Cdkal1, Cdkl4, Cdkn1a, Cdkn1b,
Cdkn2aip, Cdkn2c, Cdon, Cdr2, Cds2, Cdsn, Cdt1, Cebpd, Cebpz, Celf1, Celf2, Celsr1, Cemip2, Cenpa, Cenpb, Cenpc1, Cenpe, Cenpf, Cenph, Cenpi, Cenpt, Cenpw, Cenpx, Cep104, Cep120,
Cep128, Cep162, Cep170, Cep170b, Cep192, Cep290, Cep350, Cep41, Cep43, Cep44, Cep55, Cep57, Cep72, Cep76, Cep83, Cep85, Cep85l, Cep97, Cercam, Cers2, Cers4, Cers5, Cers6, Cert1, Cetn2,
Cfap36, Cfap97, Cfl1, Cfl2, Cflar, Cggbp1, Cgrrf1, Chac1, Champ1, Chchd1, Chchd4, Chd1, Chd2, Chd3, Chd4, Chd7, Chd8, Chd9, Chek1, Chek2, Chfr, Chic1, Chic2, Chka, Chlsn,
Chm, Chml, Chmp1a, Chmp1b, Chmp1b2, Chmp2a, Chmp2b, Chordc1, Chp1, Chpt1, Chrm4, Chrna1, Chrnb1, Chrnd, Chrng, Chst1, Chst14, Chst15, Chst2, Chst3, Chsy1, Chtf18, Chtf8, Ciao1, Ciao2a,
Cibar1, Cic, Cinp, Cip2a, Cirbp, Cisd1, Cisd2, Cish, Cited2, Ckap2l, Ckap4, Ckap5, Cks1b, Clasp1, Clasp2, Clcc1, Clcf1, Clcn3, Clcn4, Clcn5, Clcn6, Cldn12, Cldn4, Cldnd1, Clec2i,
Clic1, Clic4, Clint1, Clip1, Clip4, Clk1, Clk2, Clk3, Clk4, Cln3, Clns1a, Clock, Clp1, Clpb, Clptm1, Clptm1l, Clpx, Clspn, Clta, Cltc, Cluh, Cmah, Cmas, Cmc2, Cmklr1,
Cmpk1, Cmtm3, Cmtm4, Cmtm6, Cnbp, Cnep1r1, Cnih1, Cnih4, Cnn3, Cnnm4, Cnot1, Cnot12, Cnot2, Cnot4, Cnot6, Cnot6l, Cnot7, Cnot8, Cnot9, Cnp, Cnst, Cntln, Cntnap1, Cntrl, Coa4,
Coa5, Coasy, Cobll1, Cog1, Cog3, Cog5, Cog6, Cog7, Cog8, Coil, Col12a1, Col17a1, Col1a1, Col1a2, Col3a1, Col4a1, Col4a5, Col5a1, Col5a3, Col6a2, Col6a3, Colec12, Colgalt1, Commd10, Copa,
Copb1, Copb2, Cope, Copg1, Copg2, Cops2, Cops3, Cops4, Cops5, Cops8, Copz1, Coq10b, Coq2, Coq3, Coq8a, Coq9, Coro1a, Coro1b, Coro1c, Coro2b, Cotl1, Cox10, Cox15, Cox17, Cox18,
Cox19, Cox20, Cox7a2, Cox8a, Cpap, Cpd, Cpe, Cpeb1, Cpeb2, Cpeb3, Cpeb4, Cped1, Cplane1, Cplx2, Cpm, Cpne1, Cpne2, Cpne3, Cpne6, Cpne8, Cpox, Cpsf1, Cpsf2, Cpsf3, Cpsf6,
Cpsf7, Cpt1a, Cr1l, Crabp2, Cracr2a, Cramp1, Crat, Crbn, Creb1, Creb3, Creb3l2, Crebbp, Crebl2, Crebrf, Crem, Crim1, Cript, Crk, Crkl, Crlf3, Crls1, Crnkl1, Crot, Crtap, Crtc2,
Cry2, Cryab, Crybg1, Crybg2, Crybg3, Cryzl1, Cs, Csde1, Cse1l, Csf1, Csgalnact1, Csk, Csnk1a1, Csnk1d, Csnk1g1, Csnk1g2, Csnk1g3, Csnk2a1, Csnk2b, Cspp1, Csrnp1, Csrp2, Csrp3, Cst7, Cstb,
Cstf1, Cstf2, Cstf2t, Cstf3, Ctbp1, Ctc1, Ctcf, Ctdsp1, Ctdsp2, Ctdspl, Ctdspl2, Cth, Ctif, Ctla2a, Ctla4, Ctnna1, Ctnnal1, Ctnnb1, Ctnnbl1, Ctnnd1, Ctns, Ctr9, Ctsa, Ctsb, Ctsc,
Ctsd, Ctss, Ctxnd1, Cul1, Cul2, Cul3, Cul4a, Cul5, Cuta, Cux1, Cwc15, Cwc22, Cwc25, Cwf19l2, Cxadr, Cxcl12, Cxcr4, Cxxc1, Cxxc5, Cyb561a3, Cyb561d1, Cyb5b, Cyb5r1, Cyb5r3, Cybc1,
Cyfip1, Cyfip2, Cyld, Cyp20a1, Cyp2d22, Cyp51, Cyp8b1, Cyria, Cyrib, Cyth1, Cyth3, Cyth4, Cytip, D030056L22Rik, D16Ertd472e, D5Ertd579e, Daam1, Dab2, Dab2ip, Dad1, Dag1, Dagla, Daglb, Dalrd3, Dand5,
Dap3, Dapk1, Dapk2, Dapk3, Dapp1, Dars1, Dazap1, Dazap2, Dbf4, Dbn1, Dbr1, Dcaf1, Dcaf10, Dcaf11, Dcaf12, Dcaf13, Dcaf15, Dcaf5, Dcaf6, Dcaf7, Dcaf8, Dcbld1, Dcbld2, Dck, Dclk1,
Dclk2, Dclre1c, Dcp1a, Dcp1b, Dcp2, Dctd, Dctn1, Dctn3, Dctn4, Dctn5, Dcun1d1, Dcun1d2, Dcun1d3, Dcun1d4, Dda1, Ddb1, Ddhd1, Ddhd2, Ddi2, Ddit3, Ddit4, Ddr1, Ddr2, Ddx1, Ddx10,
Ddx17, Ddx23, Ddx24, Ddx39a, Ddx39b, Ddx3x, Ddx42, Ddx46, Ddx5, Ddx54, Ddx56, Ddx6, Ddx60, Decr1, Decr2, Dedd, Def6, Degs1, Dennd10, Dennd11, Dennd1b, Dennd1c, Dennd2b, Dennd2c, Dennd2d,
Dennd4a, Dennd4b, Dennd4c, Dennd5a, Dennd5b, Dennd6a, Depdc5, Deptor, Derl1, Derl2, Derpc, Des, Desi1, Desi2, Det1, Dgcr2, Dgcr8, Dgka, Dgkd, Dgkg, Dgkh, Dgkz, Dguok, Dhcr24, Dhrs11,
Dhx15, Dhx16, Dhx29, Dhx32, Dhx33, Dhx35, Dhx36, Dhx40, Dhx57, Dhx58, Dhx9, Diablo, Diaph1, Diaph2, Diaph3, Dicer1, Dido1, Dip2a, Dip2b, Dip2c, Dipk1a, Dipk2a, Dixdc1, Dkc1, Dlat,
Dld, Dlg1, Dlg3, Dlg5, Dlgap4, Dlst, Dlx3, Dmpk, Dmrta2, Dmtf1, Dmwd, Dmxl1, Dmxl2, Dna2, Dnaaf5, Dnaaf9, Dnaja2, Dnaja4, Dnajb1, Dnajb11, Dnajb14, Dnajb4, Dnajb5, Dnajb9, Dnajc1,
Dnajc10, Dnajc11, Dnajc13, Dnajc14, Dnajc16, Dnajc18, Dnajc21, Dnajc24, Dnajc3, Dnajc5, Dnajc7, Dnajc8, Dnajc9, Dnal1, Dnase1l3, Dnhd1, Dnm1l, Dnm2, Dnmt1, Dnmt3a, Dnttip2, Dock10, Dock11, Dock2, Dock5,
Dock7, Dock8, Dock9, Dolpp1, Dot1l, Dpagt1, Dpf2, Dph5, Dph6, Dpm1, Dpm3, Dpp3, Dpp8, Dpp9, Dpy19l1, Dpy19l4, Dpy30, Dpysl2, Dpysl3, Dr1, Dram2, Drap1, Drg1, Drosha, Drp2,
Dsel, Dst, Dstn, Dstyk, Dtl, Dtx3l, Dtx4, Dus3l, Dusp1, Dusp11, Dusp16, Dusp18, Dusp2, Dusp3, Dusp4, Dusp5, Dusp6, Dusp7, Dusp9, Dut, Dvl1, Dvl3, Dync1h1, Dync1i2, Dync1li1,
Dync1li2, Dync2h1, Dync2i1, Dynll2, Dynlrb1, Dynlt2b, Dynlt3, Dyrk1a, Dyrk1b, Dyrk2, Dyrk3, Dysf, E130308A19Rik, E2f1, E2f2, E2f3, E2f5, E2f6, E2f7, E2f8, Eaf1, Ebf3, Ebpl, Ecd, Ece1,
Ech1, Echdc1, Echs1, Eci2, Ecm1, Ecpas, Ect2, Edem1, Edem2, Edem3, Edil3, Edn1, Ednra, Edrf1, Eea1, Eed, Eef1a1, Eef1akmt1, Eef1akmt2, Eef1akmt4, Eef1b2, Eef1g, Eef2, Eef2k, Eeig1,
Eepd1, Efcab14, Efemp2, Efhd2, Efl1, Efr3a, Egfr, Egln1, Egln3, Egr1, Egr2, Egr3, Ehbp1, Ehbp1l1, Ehd2, Ehd4, Ehhadh, Ehmt1, Ei24, Eif1, Eif1a, Eif1ax, Eif2a, Eif2ak1, Eif2ak2,
Eif2ak3, Eif2s1, Eif3a, Eif3b, Eif3c, Eif3d, Eif3e, Eif3f, Eif3i, Eif3k, Eif4a1, Eif4a2, Eif4b, Eif4e, Eif4e2, Eif4e3, Eif4ebp1, Eif4ebp2, Eif4g1, Eif4g2, Eif4g3, Eif4h, Eif5, Eif5b, Elavl1,
Elf1, Elf2, Elf4, Elk3, Elk4, Ell, Ell2, Elmo1, Elmod2, Eloa, Eloc, Elovl1, Elovl5, Elovl6, Elp1, Elp5, Emb, Emc1, Emc10, Emc2, Emc3, Emc4, Emg1, Eml3, Eml4,
Emp1, Emsy, Enah, Enc1, Endod1, Endog, Eno2, Eno3, Enoph1, Enpp1, Enpp5, Ensa, Entpd5, Entpd7, Entr1, Eny2, Eola1, Eomes, Ep300, Ep400, Epas1, Epb41, Epb41l1, Epb41l2, Epb41l3,
Epb41l4b, Epb41l5, Epb42, Epc1, Epc2, Epcip, Epha2, Ephb3, Ephb4, Epm2a, Epm2aip1, Eprs1, Eps15, Eps15l1, Eps8, Eral1, Erap1, Erbb2, Erbin, Erc1, Ercc3, Ercc6, Ercc6l, Ercc6l2, Ereg,
Erg28, Ergic1, Ergic2, Eri1, Erich1, Erlin2, Ermp1, Ern1, Ero1a, Erp29, Erp44, Errfi1, Esco2, Esd, Esf1, Espl1, Esyt1, Esyt2, Etaa1, Etf1, Etfa, Etfbkmt, Etfdh, Etnk1, Ets1,
Ets2, Etv3, Etv6, Evi2, Evi5, Exo1, Exoc1, Exoc2, Exoc4, Exoc5, Exoc6, Exoc6b, Exoc8, Exosc10, Exosc3, Exosc4, Exosc5, Exosc7, Ext1, Extl2, Extl3, Eya1, Eya3, Eya4, Ezh1,
Ezh2, Ezr, F2r, F2rl1, F2rl2, Faah, Faap20, Fadd, Fads1, Fads3, Faf1, Faf2, Fah, Fahd1, Faim, Fam107b, Fam111a, Fam114a1, Fam117a, Fam117b, Fam120a, Fam120c, Fam133b, Fam135a, Fam13c,
Fam149b, Fam161b, Fam162a, Fam168a, Fam168b, Fam169b, Fam193a, Fam199x, Fam20c, Fam216a, Fam219b, Fam221a, Fam222b, Fam234b, Fam32a, Fam3c, Fam43a, Fam53b, Fam53c, Fam76a, Fam76b, Fam78a, Fam8a1, Fam91a1, Fam98a,
Fam98b, Fancb, Fancc, Fancd2, Fancf, Fanci, Far1, Fars2, Farsb, Fasl, Fasn, Fastk, Fastkd2, Fat1, Fbln2, Fbln5, Fbn1, Fbrs, Fbrsl1, Fbxl14, Fbxl17, Fbxl20, Fbxl3, Fbxl4, Fbxl5,
Fbxl8, Fbxl9, Fbxo10, Fbxo11, Fbxo21, Fbxo22, Fbxo25, Fbxo28, Fbxo3, Fbxo30, Fbxo32, Fbxo33, Fbxo34, Fbxo38, Fbxo42, Fbxo45, Fbxo5, Fbxo8, Fbxo9, Fbxw11, Fbxw2, Fbxw7, Fcho1, Fcho2, Fchsd2,
Fech, Fem1a, Fem1b, Fem1c, Fen1, Fermt2, Fermt3, Fgd6, Fgf13, Fgf2, Fgfr1, Fgfr1op2, Fgfrl1, Fgl2, Fh1, Fhip1a, Fhip1b, Fhip2a, Fhip2b, Fhl1, Fhl2, Fhl3, Ficd, Fig4, Fign,
Filip1l, Fip1l1, Firrm, Fitm2, Fiz1, Fkbp11, Fkbp15, Fkbp1a, Fkbp3, Fkbp7, Fkbp8, Fkrp, Fktn, Fli1, Flna, Flnb, Flnc, Flot2, Flrt2, Fmnl1, Fmnl2, Fmnl3, Fmo1, Fmr1, Fn1,
Fn3krp, Fnbp1, Fnbp1l, Fnbp4, Fndc1, Fndc3a, Fndc3b, Fndc5, Fnip1, Fos, Fosb, Fosl1, Fosl2, Foxf2, Foxj2, Foxj3, Foxk1, Foxk2, Foxn2, Foxn3, Foxo1, Foxo3, Foxo4, Foxp1, Fpgt,
Frg1, Frk, Frmd4a, Frmd6, Frmd8, Frmpd1, Frrs1, Frs2, Fry, Fryl, Fscn1, Fst, Fstl1, Fth1, Fto, Fubp1, Fubp3, Fuca1, Furin, Fus, Fxr1, Fxyd5, Fyb1, Fyco1, Fyn,
Fyttd1, Fzd1, Fzd3, Fzd5, Fzd6, Fzd7, Fzd8, G0s2, G2e3, G3bp1, G3bp2, G6pc3, G6pdx, Gaa, Gab1, Gabbr1, Gabpb1, Gabpb2, Galc, Galk1, Galnt1, Galnt10, Galnt12, Galnt2, Galnt3,
Galnt7, Galt, Gan, Ganab, Ganc, Gapvd1, Garin3, Garre1, Gars1, Gas2l3, Gask1a, Gata2, Gata3, Gatad2a, Gatad2b, Gatd1, Gatd3a, Gatm, Gba2, Gbe1, Gbf1, Gbp2, Gbp2b, Gbp3, Gbp4,
Gbp5, Gbp7, Gbp8, Gcc2, Gcfc2, Gcnt2, Gcnt4, Gdf11, Gdi1, Gdi2, Gen1, Get1, Get4, Gfi1, Gfm2, Gfod1, Gfpt1, Gga2, Gga3, Ggact, Ggnbp2, Ggt7, Ggta1, Ghitm, Ghr,
Gid4, Gid8, Gigyf1, Gigyf2, Gimap1, Gimap3, Gimap4, Gimap5, Gimap6, Gimap7, Gimap8, Ginm1, Git1, Git2, Gja1, Gjb3, Glcci1, Glce, Glipr1, Glis2, Glmn, Glrx, Glrx5, Gls, Gls2,
Glt8d1, Glud1, Glyr1, Gm12185, Gm20604, Gm20716, Gm21985, Gm2a, Gm37240, Gm45713, Gm49339, Gm49394, Gm6993, Gmds, Gmeb1, Gmeb2, Gmfb, Gmip, Gmnn, Gmpr2, Gmps, Gna11, Gna13, Gnai2, Gnai3,
Gnao1, Gnaq, Gnas, Gnb1, Gnb2, Gnb4, Gnb5, Gng12, Gnl1, Gnl3l, Gnpat, Gnpda1, Gnpda2, Gnptab, Gns, Golga1, Golga2, Golga3, Golga4, Golgb1, Golim4, Golm1, Golm2, Golph3, Golph3l,
Golt1b, Gon4l, Gopc, Gorab, Gorasp2, Gosr1, Gosr2, Got1, Gpalpp1, Gpam, Gpat4, Gpatch2, Gpatch2l, Gpatch8, Gpbp1, Gpc1, Gpcpd1, Gpd1l, Gpd2, Gphr, Gpi1, Gpkow, Gpm6b, Gpn3, Gpr107,
Gpr132, Gpr137b, Gpr146, Gpr161, Gpr171, Gpr174, Gpr183, Gpr34, Gpr63, Gpr68, Gprin3, Gpsm2, Gpt, Gpt2, Gramd1a, Gramd1b, Gramd1c, Gramd2b, Gramd4, Grap2, Grb2, Grcc10, Grhpr, Grina, Grk2,
Grk5, Grk6, Grn, Grpel1, Grpel2, Grsf1, Grtp1, Gse1, Gsk3b, Gskip, Gsn, Gspt1, Gss, Gstcd, Gtf2a1, Gtf2b, Gtf2e1, Gtf2e2, Gtf2f1, Gtf2h1, Gtf2h2, Gtf2h3, Gtf2h5, Gtf2ird1, Gtf3a,
Gtf3c1, Gtf3c2, Gtf3c3, Gtf3c4, Gtpbp2, Gtpbp4, Gucd1, Gucy1a1, Gucy1b1, Guf1, Gulp1, Gxylt1, Gxylt2, Gyg1, Gys1, Gzf1, Gzma, Gzmb, H13, H1f2, H1f3, H2-DMa, H2-M3, H2-Q7, H2ac11,
H2ax, H2bc11, H2bc8, H3c11, H3c6, H3c8, H3f3a, H3f3b, H4c6, H6pd, Habp4, Hacd2, Hacd3, Hadh, Hadha, Hadhb, Hapstr1, Harbi1, Hars2, Has2, Haspin, Hat1, Haus1, Haus2, Haus3,
Haus6, Haus8, Hbegf, Hbp1, Hccs, Hcfc1, Hcfc2, Hcls1, Hdac2, Hdac4, Hdac5, Hdac6, Hdac7, Hdgfl3, Hdlbp, Heatr1, Heatr3, Heatr5a, Heatr5b, Heca, Hectd1, Hectd2, Hectd4, Heg1, Helb,
Hells, Helz, Helz2, Hemk1, Herc1, Herc2, Herc4, Herpud1, Herpud2, Hes1, Hexa, Hexim1, Heyl, Hgf, Hgsnat, Hibadh, Hibch, Hif1a, Hif1an, Hif3a, Higd1a, Hikeshi, Hinfp, Hint1, Hint2,
Hip1, Hip1r, Hipk1, Hipk2, Hipk3, Hira, Hivep1, Hivep2, Hivep3, Hjurp, Hk1, Hk2, Hltf, Hmbox1, Hmg20a, Hmga2, Hmgb1, Hmgb2, Hmgcr, Hmgcs1, Hmgn1, Hmgxb4, Hmmr, Hmox1, Hmox2,
Hnrnpa0, Hnrnpa2b1, Hnrnpab, Hnrnpc, Hnrnpd, Hnrnpdl, Hnrnph1, Hnrnph2, Hnrnph3, Hnrnpk, Hnrnpl, Hnrnpll, Hnrnpm, Hnrnpr, Hnrnpu, Hnrnpul1, Hnrnpul2, Homer1, Hook3, Hoxa10, Hoxa7, Hoxa9, Hoxc10, Hoxc11, Hoxc6,
Hp1bp3, Hprt1, Hps1, Hps3, Hps4, Hps5, Hpse, Hr, Hs1bp3, Hs2st1, Hsd11b1, Hsd17b10, Hsd17b11, Hsd17b12, Hsd17b4, Hsd17b7, Hsdl2, Hsf2, Hsp90ab1, Hsp90b1, Hspa2, Hspa4, Hspa4l, Hspa5, Hspa9,
Hspb2, Hspb6, Hspb7, Hspb8, Hspg2, Hsph1, Htatsf1, Htt, Hus1, Huwe1, Hvcn1, Hycc1, Hycc2, Hyls1, Hyou1, Iars1, Iars2, Iba57, Ibtk, Ice1, Icos, Id1, Id2, Id3, Ide,
Idh1, Idh2, Idh3b, Idh3g, Idi1, Ids, Ier3, Iffo1, Iffo2, Ifi35, Ifi47, Ifih1, Ifit1bl1, Ifitm3, Ifnar1, Ifnar2, Ifngr1, Ifngr2, Ifrd1, Ifrd2, Ift140, Ift20, Ift46, Ift57, Ift70b,
Ift81, Igbp1, Igdcc4, Igf1, Igf1r, Igf2bp3, Igf2r, Igip, Igsf3, Igtp, Ik, Ikbip, Ikbke, Ikbkg, Ikzf1, Ikzf2, Ikzf3, Ikzf4, Ikzf5, Il10, Il10ra, Il10rb, Il12a, Il12rb2, Il13,
Il13ra1, Il15ra, Il16, Il17ra, Il17rd, Il1r1, Il21, Il21r, Il24, Il2ra, Il2rb, Il2rg, Il4ra, Il6ra, Il6st, Il7r, Ilf3, Ilk, Ilkap, Ilrun, Immt, Imp3, Imp4, Impa2, Impact,
Inafm2, Incenp, Ing2, Inhba, Inip, Ino80, Ino80d, Inpp1, Inpp4a, Inpp4b, Inpp5b, Inpp5d, Inpp5k, Inppl1, Insig1, Insig2, Insr, Ints10, Ints12, Ints13, Ints15, Ints2, Ints4, Ints6, Ints6l,
Ints7, Ints8, Intu, Ip6k1, Ip6k2, Ipcef1, Ipmk, Ipo11, Ipo13, Ipo4, Ipo5, Ipo7, Ipo9, Ipp, Ippk, Iqcb1, Iqgap1, Iqgap2, Iqschfp, Iqsec1, Irag2, Irak1, Irak2, Irak4, Ireb2,
Irf2, Irf2bp2, Irf2bpl, Irf4, Irf9, Irgm1, Irgm2, Irs1, Irs2, Isca1, Isg20l2, Islr, Isoc1, Ist1, Isy1, Isyna1, Itch, Itfg1, Itga4, Itga5, Itga6, Itga7, Itgal, Itgav, Itgb1,
Itgb2, Itgb3, Itgb6, Itgb8, Itk, Itm2a, Itm2b, Itm2c, Itpk1, Itpkb, Itpr1, Itpr2, Itpr3, Itprid2, Itprip, Itpripl2, Itsn2, Ivns1abp, Iws1, Izumo1r, Jade1, Jade2, Jade3, Jag1, Jag2,
Jagn1, Jak1, Jak2, Jakmip1, Jam2, Jarid2, Jazf1, Jcad, Jchain, Jdp2, Jmjd1c, Jmy, Josd1, Jph1, Jph2, Jpt1, Jrkl, Jun, Junb, Kansl1, Kansl1l, Kantr, Kars1, Kat14, Kat2b,
Kat5, Kat6a, Kat6b, Kat7, Kat8, Katnal1, Katnbl1, Katnip, Kbtbd11, Kbtbd2, Kbtbd4, Kbtbd6, Kbtbd7, Kbtbd8, Kcmf1, Kcnj2, Kcnn3, Kcnn4, Kctd10, Kctd11, Kctd12, Kctd12b, Kctd18, Kctd20, Kctd5,
Kctd9, Kdelr1, Kdelr2, Kdelr3, Kdm1a, Kdm1b, Kdm2a, Kdm3a, Kdm3b, Kdm4c, Kdm5a, Kdm5b, Kdm5c, Kdm6a, Kdm6b, Kdm7a, Kdm8, Kdsr, Khdc4, Khdrbs1, Khnyn, Khsrp, Kidins220, Kif11, Kif14,
Kif15, Kif16b, Kif1b, Kif1c, Kif21a, Kif21b, Kif22, Kif23, Kif26b, Kif2a, Kif2c, Kif3a, Kif3b, Kif4, Kif5b, Kifap3, Kifbp, Kirrel1, Klc1, Klf10, Klf11, Klf13, Klf2, Klf3, Klf4,
Klf5, Klf6, Klf7, Klf9, Klhdc10, Klhdc3, Klhl11, Klhl12, Klhl15, Klhl18, Klhl2, Klhl20, Klhl21, Klhl22, Klhl24, Klhl28, Klhl3, Klhl30, Klhl31, Klhl41, Klhl42, Klhl5, Klhl6, Klhl7, Klhl8,
Klhl9, Klk10, Kmt2a, Kmt2b, Kmt2c, Kmt2d, Kmt2e, Kmt5a, Kmt5b, Kmt5c, Knl1, Knop1, Knstrn, Kntc1, Kpna1, Kpna2, Kpna3, Kpna4, Kpna6, Kpnb1, Kras, Kremen1, Krit1, Krt17, Ksr1,
Kti12, Ktn1, Kyat1, L3mbtl2, L3mbtl3, Lactb2, Lag3, Lama5, Lamb1, Lamb2, Lamc1, Lamp1, Lamp2, Lamtor1, Lamtor3, Lancl1, Lancl2, Lancl3, Lap3, Laptm4a, Laptm4b, Laptm5, Larp1, Larp1b, Larp4,
Larp4b, Lars1, Lars2, Las1l, Lat, Lats1, Lats2, Lax1, Lbh, Lbr, Lca5, Lck, Lclat1, Lcmt1, Lcmt2, Lcor, Lcorl, Lcp1, Lcp2, Ldah, Ldb1, Ldb3, Ldha, Ldlr, Ldlrap1,
Lef1, Lefty1, Lekr1, Lemd3, Leng1, Leng8, Leo1, Leprot, Leprotl1, Letm2, Letmd1, Lfng, Lgals3, Lgals7, Lgals8, Lgalsl, Lgr4, Lhfpl2, Lias, Lif, Lifr, Lig1, Lig3, Lima1, Lime1,
Limk1, Limk2, Lims1, Lin54, Lin7c, Lins1, Lipa, Lipt1, Litaf, Lix1l, Llgl1, Lman1, Lman2, Lmbr1l, Lmbrd1, Lmbrd2, Lmf2, Lmnb1, Lmod3, Lmtk2, Lnpep, Lnpk, Lnx2, Lonp1, Lonp2,
Lonrf1, Lonrf3, Lox, Lpar1, Lpar4, Lpar6, Lpcat1, Lpcat3, Lpgat1, Lpin1, Lpin2, Lpp, Lpxn, Lratd2, Lrba, Lrch1, Lrch2, Lrch3, Lrch4, Lrfn4, Lrif1, Lrig1, Lrig2, Lrig3, Lrp1,
Lrp10, Lrp12, Lrp4, Lrp5, Lrp6, Lrp8, Lrpap1, Lrpprc, Lrrc1, Lrrc17, Lrrc32, Lrrc40, Lrrc41, Lrrc42, Lrrc47, Lrrc58, Lrrc59, Lrrc8a, Lrrc8b, Lrrc8c, Lrrc8d, Lrrcc1, Lrrfip1, Lsg1, Lsm11,
Lsm14a, Lsm14b, Lsm3, Lsm4, Lsm8, Lss, Lta4h, Ltap1, Ltb, Ltbp2, Ltbp3, Ltbr, Ltn1, Luc7l2, Luc7l3, Luzp1, Ly6a, Ly6e, Ly75, Lypd6, Lyset, Lyst, M6pr, Macf1, Macir,
Macroh2a1, Mad2l1, Madd, Maea, Maf, Maf1, Mafa, Mafg, Mafk, Magi1, Magi3, Magoh, Magt1, Maip1, Mak16, Malt1, Maml1, Maml2, Maml3, Man1a, Man1a2, Man2a1, Man2c1, Manbal, Manea,
Manf, Maoa, Map1a, Map1lc3b, Map2k1, Map2k2, Map2k3, Map2k4, Map2k7, Map3k1, Map3k11, Map3k12, Map3k13, Map3k14, Map3k2, Map3k20, Map3k3, Map3k4, Map3k5, Map3k7, Map3k8, Map4, Map4k2, Map4k3, Map4k4,
Map4k5, Map7, Map9, Mapda, Mapk1, Mapk14, Mapk1ip1l, Mapk6, Mapk8, Mapk9, Mapkap1, Mapkapk2, Mapkbp1, Mapre1, Mapre2, Mapre3, Marchf2, Marchf5, Marchf6, Marchf7, Marchf8, Marcks, Marf1, Mark2, Mark3,
Mark4, Mars1, Mars2, Mast2, Mast3, Mast4, Mastl, Mat2a, Mat2b, Matn2, Matr3, Mau2, Max, Maz, Mbd1, Mbd2, Mbd4, Mbd5, Mbd6, Mbip, Mblac2, Mbnl1, Mbnl2, Mbnl3, Mboat1,
Mboat2, Mboat7, Mbtd1, Mbtps1, Mbtps2, Mccc1, Mcf2l, Mcfd2, Mcl1, Mcm2, Mcm3, Mcm3ap, Mcm4, Mcm5, Mcm6, Mcm7, Mcmbp, Mcph1, Mctp2, Mcub, Mdfic, Mdh1, Mdh2, Mdm2, Mdm4,
Mdn1, Mdp1, Me2, Meaf6, Mecp2, Med1, Med12, Med12l, Med13, Med13l, Med14, Med15, Med16, Med17, Med18, Med19, Med20, Med21, Med23, Med26, Med28, Med30, Med6, Med7, Med8,
Medag, Mef2a, Mef2c, Mef2d, Megf10, Megf8, Men1, Mesd, Mest, Met, Metap1, Metap2, Metrnl, Mettl15, Mettl16, Mettl18, Mettl21a, Mettl28, Mettl3, Mettl4, Mettl6, Mettl8, Mettl9, Mex3b, Mex3c,
Mex3d, Mfap3, Mfap3l, Mfap5, Mfhas1, Mfn1, Mfn2, Mfsd1, Mfsd11, Mga, Mgarp, Mgat1, Mgat2, Mgat3, Mgat4a, Mgat4b, Mgat5, Mgll, Mia2, Mia3, Mib1, Mical1, Mical2, Mical3, Micall1,
Micu1, Micu2, Micu3, Mid1ip1, Mideas, Midn, Mief1, Mief2, Mien1, Mier1, Mier2, Mier3, Miga1, Mims1, Mindy2, Mindy3, Mink1, Mios, Mis12, Mis18bp1, Miso1, Mitf, Mki67, Mkln1, Mknk1,
Mknk2, Mkrn1, Mkrn2, Mlec, Mlh1, Mlh3, Mlkl, Mllt10, Mllt11, Mllt3, Mllt6, Mlxip, Mmaa, Mmachc, Mmadhc, Mmd, Mmgt1, Mmp14, Mmp15, Mmp2, Mmp24os1, Mms19, Mms22l, Mmut, Mnat1,
Mns1, Mnt, Moap1, Mob1a, Mob1b, Mob3a, Mob3c, Mocs3, Mon1b, Mon2, Morc2a, Morc3, Morf4l2, Mosmo, Mospd2, Mov10, Mpdu1, Mpeg1, Mphosph8, Mphosph9, Mpp1, Mpp7, Mppe1, Mprip, Mpst,
Mpv17, Mpv17l, Mpzl2, Mras, Mre11a, Mrgbp, Mrpl1, Mrpl11, Mrpl13, Mrpl16, Mrpl19, Mrpl3, Mrpl30, Mrpl32, Mrpl33, Mrpl34, Mrpl38, Mrpl39, Mrpl44, Mrpl46, Mrpl50, Mrpl51, Mrps10, Mrps2, Mrps21,
Mrps22, Mrps24, Mrps30, Mrps35, Mrps6, Mrrf, Mrs2, Mrtfa, Mrtfb, Ms4a4b, Ms4a4c, Ms4a6b, Msantd4, Msh2, Msh6, Msi2, Msl1, Msl2, Msl3, Msl3l2, Msln, Msn, Msrb3, mt-Co1, mt-Cytb

microRNA: mmu-miR-106a-5p
